Autosomal spastic paraplegia type 18
Homo sapiens, Orphanet rare diseases and associated genes

Autosomal spastic paraplegia type 18 (SPG18) is a rare, complex type of hereditary spastic paraplegia characterized by progressive spastic paraplegia (presenting in early childhood) associated with delayed motor development, severe intellectual disability and joint contractures. A thin corpus callosum is equally noted on brain magnetic resonance imaging. SPG18 is caused by a mutation in the ERLIN2 gene (8p11.2) encoding the protein, Erlin-2.

Identifier: ORPHA:209951
Parent terms: is a Pure or complex autosomal dominant spastic paraplegia; is a Rare syndromic intellectual disability without multiple congenital anomalies/dysmorphic syndrome

Associated genes (1):
- ERLIN2 (ER lipid raft associated 2): disease-causing germline mutation(s), PMID:21330303
